Organism: Arabidopsis thaliana
Source: Gene Ontology annotations
Aspect: biological process
Evidence codes: IEA electronic annotation

Genes annotated directly: involved in, IEA (50):
AT4G21910, AT3G03620, AT1G66760, AT5G17700, AT5G49130, AT1G23300, AT2G04050, AT1G33090, AT1G33110, AT1G15150, DTX35, AT3G23550, AT2G34360, AT1G33080, AT1G33100, ALF5, AT5G65380, AT5G52050, TT12, AT5G44050, AT2G04090, AT1G47530, AT5G19700, AT4G23030, AT3G26590,
AT1G15170, AT1G71140, AT1G71870, AT2G38510, ZF14, AT3G21690, RSH2, DTX1, AT1G15160, AT1G11670, AT5G52450, AT4G21903, AT2G04100, ADS1, AT2G04080, AT5G10420, AT1G64820, AT1G66780, AT2G04070, AT4G22790, AT1G15180, AT1G73700, AT1G61890, AT4G00350, AT5G38030

GO term: xenobiotic detoxification by transmembrane export across the plasma membrane
A process that reduces or removes the toxicity of a xenobiotic by exporting it outside the cell.
Identifier: GO:1990961
Parent terms: is a xenobiotic export from cell; is a export across plasma membrane; part of detoxification
